Organism: Candida albicans SC5314
Source: Candida Genome Database phenotype annotations

Genes whose perturbation gives this phenotype (5):
- CAALFM_C114500CA (polyamine acetyltransferase): null, homozygous diploid, classical genetics PMID:29203491
- CAALFM_C602410WA (NAD(+) diphosphatase): null, homozygous diploid, classical genetics PMID:29203491
- ERG251 (Erg251p): null, homozygous diploid, classical genetics PMID:29203491
- SEC65 (RNA-binding signal recognition particle subunit): null, homozygous diploid, classical genetics PMID:29203491
- SOG2 (Sog2p): null, homozygous diploid, classical genetics PMID:29203491

Phenotype: resistance to chemicals: decreased (posaconazole)
Parent terms: is a resistance to chemicals: decreased
